Left Ventricular Hypertrophy
Homo sapiens, DisGeNET, curated associations

UMLS: C0149721
Class: Disease or Syndrome

Associated genes (25):
- ACE (angiotensin I converting enzyme): score 0.60; CTD; 1 papers
- REN (renin): score 0.60; CTD; 2 papers
- NPPA (natriuretic peptide A): score 0.56; CTD; 2 papers
- EDN1 (endothelin 1): score 0.55; CTD; 2 papers
- MTOR (mechanistic target of rapamycin kinase): score 0.52; CTD; 1 papers
- AGT (angiotensinogen): score 0.40; CTD; 7 papers
- AGTR2 (angiotensin II receptor type 2): score 0.36; CTD; 1 papers
- GDF15 (growth differentiation factor 15): score 0.33; CTD; 1 papers
- PPP3R1 (protein phosphatase 3 regulatory subunit B, alpha): score 0.32; CTD; 1 papers
- AHR (aryl hydrocarbon receptor): score 0.31; CTD; 2 papers
- CMA1 (chymase 1): score 0.31; CTD; 1 papers
- CTNNB1 (catenin beta 1): score 0.31; CTD; 1 papers
- ACTA1 (actin alpha 1, skeletal muscle): score 0.30; CTD; 1 papers
- ADRB3 (adrenoceptor beta 3): score 0.30; CTD; 1 papers
- CKB (creatine kinase B): score 0.30; CTD; 1 papers
- CKM (creatine kinase, M-type): score 0.30; CTD; 1 papers
- COL1A1 (collagen type I alpha 1 chain): score 0.30; CTD; 1 papers
- COL3A1 (collagen type III alpha 1 chain): score 0.30; CTD; 1 papers
- HBEGF (heparin binding EGF like growth factor): score 0.30; CTD; 1 papers
- FN1 (fibronectin 1): score 0.30; CTD; 1 papers
- GAA (alpha glucosidase): score 0.30; CTD; 1 papers
- MYC (MYC proto-oncogene, bHLH transcription factor): score 0.30; CTD; 1 papers
- PPP3CA (protein phosphatase 3 catalytic subunit alpha): score 0.30; CTD; 1 papers
- RPS6KB1 (ribosomal protein S6 kinase B1): score 0.30; CTD; 1 papers
- STK11 (serine/threonine kinase 11): score 0.30; CTD; 1 papers
